establishment of left/right asymmetry
Homo sapiens, Gene Ontology annotations

The initial formation of the type asymmetry in an organism's body plan or part of an organism with respect to the left and right halves.

Identifier: GO:0061966
Parent terms: is a determination of left/right symmetry
Aspect: biological process
Evidence codes: IDA direct assay; IEA electronic annotation; IMP mutant phenotype; ISS sequence or structural similarity

Genes annotated directly (6):
- CFAP45 (cilia and flagella associated protein 45): involved in, IMP PMID:33139725
- CFAP52 (cilia and flagella associated protein 52): involved in, IMP PMID:33139725
- CIROP (ciliated left-right organizer metallopeptidase): involved in, ISS
- CIROZ (ciliated left-right organizer protein containing ZP-N domains): involved in, IMP PMID:39753129
- ENKUR (enkurin, TRPC channel interacting protein): involved in, IDA PMID:29257953
- PIERCE1 (piercer of microtubule wall 1): involved in, ISS; IEA
